# induction of bacterial agglutination (GO:0043152)

Organism: Homo sapiens
Source: miEAA, GO Annotations indirect mature

microRNAs (18):
hsa-miR-6855-5p, hsa-miR-197-3p, hsa-miR-1279, hsa-miR-3155a, hsa-miR-29c-3p, hsa-miR-335-5p, hsa-miR-29a-3p, hsa-miR-6832-5p, hsa-miR-409-3p, hsa-miR-6890-5p, hsa-miR-29b-3p, hsa-miR-3170, hsa-miR-144-3p, hsa-miR-193b-5p, hsa-miR-484, hsa-miR-6801-5p, hsa-miR-5587-5p, hsa-miR-3155b
